Compound: PD233231
Species: Homo sapiens
Database: Probes & Drugs

Targets (17):
- ALDH1A1 (aldehyde dehydrogenase 1 family member A1): biochemical pActivity 4.45
- ALOX15 (arachidonate 15-lipoxygenase): biochemical pActivity 5.5
- AMPC: biochemical pActivity 4.95
- CASP1 (caspase 1): biochemical pActivity 4.8
- CASP7 (caspase 7): biochemical pActivity 4.6
- HBB (hemoglobin subunit beta): biochemical pActivity 4.7
- HSD17B10 (hydroxysteroid 17-beta dehydrogenase 10): biochemical pActivity 4.6
- HTT (huntingtin): biochemical pActivity 6.95
- KDM4E (lysine demethylase 4E): biochemical pActivity 4.5
- KMT2A (lysine methyltransferase 2A): biochemical pActivity 4.6
- LEF: biochemical pActivity 4.9
- MAPT (microtubule associated protein tau): biochemical pActivity 4.85
- MEN1 (menin 1): biochemical pActivity 4.6
- MEX-5: biochemical pActivity 4.87
- POS-1: biochemical pActivity 4.84
- RORC (RAR related orphan receptor C): biochemical pActivity 4.95
- TGR: biochemical pActivity 4.35
